GO term: snRNA processing
Species: Homo sapiens
Database: Gene Ontology annotations
Description: Any process involved in the conversion of a primary small nuclear RNA (snRNA) transcript into a mature snRNA molecule. The primary function of snRNAs is processing pre-messenger RNA in the nucleus. They have also been shown to aid in the regulation of transcription factors (7SK RNA) or RNA polymerase II (B2 RNA), and maintaining the telomeres.
Identifier: GO:0016180
Synonyms: snRNA maturation; snRNA production
Parent terms: is a RNA processing; is a snRNA metabolic process
Child terms with annotated genes: snRNA 3'-end processing (25); snRNA modification (7)
Aspect: biological process
Evidence codes: IBA biological aspect of ancestor; IDA direct assay; IEA electronic annotation; IMP mutant phenotype; NAS non-traceable author statement

Genes annotated directly (19):
- FTO (FTO alpha-ketoglutarate dependent dioxygenase): involved in, IDA PMID:30197295
- INTS1 (integrator complex subunit 1): involved in, IDA PMID:16239144; NAS PMID:16239144
- INTS10 (integrator complex subunit 10): involved in, IDA PMID:16239144; NAS PMID:16239144; IMP PMID:32647223; IEA; 1 more
- INTS11 (integrator complex subunit 11): involved in, IDA PMID:16239144; NAS PMID:16239144; IBA
- INTS12 (integrator complex subunit 12): involved in, IDA PMID:16239144; NAS PMID:16239144; IEA
- INTS13 (integrator complex subunit 13): involved in, NAS PMID:16239144; IMP PMID:32647223
- INTS14 (integrator complex subunit 14): involved in, NAS PMID:16239144; IMP PMID:32647223
- INTS15 (integrator complex subunit 15): involved in, NAS PMID:16239144
- INTS2 (integrator complex subunit 2): involved in, IDA PMID:16239144; NAS PMID:16239144; IEA
- INTS3 (integrator complex subunit 3): involved in, IDA PMID:16239144; NAS PMID:16239144
- INTS4 (integrator complex subunit 4): involved in, IDA PMID:16239144; NAS PMID:16239144
- INTS5 (integrator complex subunit 5): involved in, IDA PMID:16239144; NAS PMID:16239144
- INTS6 (integrator complex subunit 6): involved in, IDA PMID:16239144; NAS PMID:16239144
- INTS7 (integrator complex subunit 7): involved in, IDA PMID:16239144; NAS PMID:16239144; IEA
- INTS8 (integrator complex subunit 8): involved in, IDA PMID:16239144; NAS PMID:16239144
- INTS9 (integrator complex subunit 9): involved in, IDA PMID:16239144; NAS PMID:16239144; IEA
- PPP2CA (protein phosphatase 2 catalytic subunit alpha): involved in, NAS PMID:16239144
- PPP2R1A (protein phosphatase 2 scaffold subunit Aalpha): involved in, NAS PMID:16239144
- TUT1 (terminal uridylyl transferase 1, U6 snRNA-specific): involved in, IMP PMID:16790842

Complexes and other annotated entities (2):
- Integrator core complex: involved in, NAS PMID:16239144
- Integrator-PP2A complex: involved in, NAS PMID:16239144

Further genes annotated to more specific terms (20):
DKC1, EXOSC2, EXOSC3, EXOSC4, EXOSC5, EXOSC6, EXOSC7, EXOSC8, EXOSC9, INTS6L, LARP7, MEPCE, METTL16, METTL4, NHP2, NOP10, SAGE1, SAGE2P, TOE1, USB1
